Btf3 (basic transcription factor 3)
Mus musculus, RegNetwork

Targets (7):
Eef1b2, Epop, Rpl10a, Rpl19, Rpl5, Rps15, Rps17
